# gamma-aminobutyric acid transmembrane transporter activity

Organism: Candida albicans SC5314
Source: Gene Ontology annotations
Aspect: molecular function
Evidence codes: IBA biological aspect of ancestor; IGI genetic interaction

Enables the transfer of gamma-aminobutyric acid from one side of a membrane to the other. Gamma-aminobutyric acid is 4-aminobutyrate (GABA).

Genes annotated directly (1):
- GPT1 (Gpt1p): enables, IGI with SGD:S000005875, SGD:S000001747, SGD:S000002369 PMID:11284011; IBA

Genes annotated directly: enables, IBA (8):
BIO5, CAALFM_C200550WA, CAALFM_C202790CA, HNM1, HNM4, TPO5, UGA4, UGA6

Identifier: GO:0015185
Synonyms: 4-aminobutanoate transporter activity; 4-aminobutyrate transporter activity; GABA transporter activity
Parent terms: is a amino acid transmembrane transporter activity; is a carboxylic acid transmembrane transporter activity
Child terms with annotated genes: gamma-aminobutyric acid:proton symporter activity (1)
